# SMEK1

Organism: Homo sapiens
Source: Enrichr library BioPlex 2017
Set type: proteins that physically interact with the named protein or belong to its complex
Resource: http://bioplex.hms.harvard.edu/

Genes (18):
ADCYAP1, ALKBH3, CCDC120, CCDC6, CRAMP1, MARCKSL1, PMPCB, PPME1, PPP4C, PPP4R2, PPP4R3B, PTPA, RHPN1, SNRNP27, TAFA3, TSSC4, USP10, ZNF785
